GO term: voltage-gated channel activity
Species: Macaca mulatta
Database: Gene Ontology annotations
Description: Enables the transmembrane transfer of a solute by a channel whose open state is dependent on the voltage across the membrane in which it is embedded.
Identifier: GO:0022832
Parent terms: is a gated channel activity
Child terms with annotated genes: voltage-gated monoatomic ion channel activity (164)
Aspect: molecular function
Evidence codes: IEA electronic annotation

Genes annotated directly: enables, IEA (5):
CALHM1, CALHM3, TMEM266, TPCN1, TPCN2

Further genes annotated to more specific terms (161):
CLCN3, GRIN2D, KCNJ13, SCN2B, KCNE4, SLC17A3, CACNB2, KCNN2, KCNA10, CLCN6, SCN1A, CACNG4, KCNJ11, KCNF1, KCNH6, KCNA2, KCNK4, KCNC2, KCNC4, KCNK1, LRRC26, KCNJ4, KCNH7, KCNAB1, KCNG3,
CACNG5, RYR1, CACNB4, KCNH1, CACNG7, KCNV1, KCNE3, TRAPPC1, LOC703259, KCNA3, KCND2, KCND3, KCNV2, TMEM87A, KCNB1, LRRC55, HVCN1, LRRC38, CACNA2D2, ANO6, KCNMA1, KCNN3, KCNK12, KCNN1, SNAP25,
CACNA1I, KCNA7, KCNG2, TMEM37, CACNG3, HCN1, CATSPER1, CACNB3, TSPOAP1, KCNJ3, KCNK10, CACNG1, GRIN3A, KCNAB3, KCNJ2, KCNQ5, CLCN4, KCNQ1, KCNK18, TMC4, KCNH8, CACNA1G, KCNK17, CACNG2, KCNH3,
TMC2, GRIN2B, OPRM1, KCNS1, CACNG8, KCNJ1, CACNA2D1, GRIN3B, KCNT1, CATSPER3, KCNH5, CATSPER4, PKD2, KCNC1, KCNJ15, VDAC2, CACNA1C, TMC1, KCNIP2, KCND1, CACNA2D3, CLCN2, KCNJ9, CACNA1F, KCNK2,
KCNA5, KCNA4, KCNJ14, KCNK3, KCNJ5, KCNB2, KCNG4, CLCN5, KCNK13, VDAC3, LRRC52, KCNK5, HCN3, CACNA1B, KCNH2, CACNB1, KCNJ16, CACNA1S, KCNH4, CLCN1, KCNJ6, KCNJ8, ABCC9, KCNE5, CACNA1A,
KCNA6, CACNA1E, KCNJ10, KCNJ12, TMEM43, KCNQ2, GRM7, KCNAB2, KCNT2, HCN2, CACNA2D4, KCNK9, CNGA2, MRPS6, KCNS2, GRIN2A, CACNA1H, VDAC1, CLCNKB, GRIN2C, CACNA1D, KCNK6, KCNK16, HCN4, CACHD1,
GRIN1, KCNG1, KCNS3, KCNC3, KCNK7, ANO1, KCNQ4, CNGA4, KCNQ3, KCNA1, GPR89A
